GO term: adenosine kinase activity
Species: Candida albicans SC5314
Database: Gene Ontology annotations
Description: Catalysis of the reaction: ATP + adenosine = ADP + AMP.
Identifier: GO:0004001
Synonyms: adenosine 5-phosphotransferase activity
Parent terms: is a nucleoside kinase activity
Aspect: molecular function
Evidence codes: IBA biological aspect of ancestor

Genes annotated directly (1):
- ADO1 (adenosine kinase): enables, IBA
